Organism: Homo sapiens
Source: Rat Genome Database disease ontology annotations
Evidence codes: IAGP association of genotype and phenotype

Genes annotated directly (1):
- CAPN3 (calpain 3): IAGP from ClinVar; IAGP from OMIM; IAGP from ClinVar PMID:10330340; 11 more

Disease: Autosomal Dominant Limb-Girdle Muscular Dystrophy Type 4
A disease characterized by onset of proximal muscle weakness in young adulthood.
Identifier: DOID:9006843
Synonyms: autosomal dominant limb-girdle muscular dystrophy 4; LGMD1I; LGMDD4; limb-girdle muscular dystrophy type 1I
Parent terms: is a autosomal dominant limb-girdle muscular dystrophy
